GO term: CGRP receptor complex
Species: Mus musculus
Database: Gene Ontology annotations
Description: A transmembrane, G protein-coupled signaling receptor complex recognized by calcitonin gene-related peptides (CGRP).
Identifier: GO:1990406
Synonyms: calcitonin gene-related polypeptide receptor complex; Calcitonin-gene-related peptide receptor complex; CGRP-R complex
Parent terms: is a calcitonin family receptor complex
Aspect: cellular component
Evidence codes: IEA electronic annotation; ISO sequence orthology

Genes annotated directly (2):
- Calcrl (calcitonin receptor-like): part of, IEA; ISO
- Ramp1 (receptor (calcitonin) activity modifying protein 1): part of, ISO
